microRNA set: positive regulation of viral genome replication (GO:0045070)
Species: Homo sapiens
Database: miEAA, GO Annotations indirect mature

microRNAs (695):
hsa-miR-7844-5p hsa-miR-4524b-5p hsa-miR-1273h-3p hsa-miR-4433a-3p hsa-miR-499a-3p hsa-miR-192-5p hsa-miR-221-5p hsa-miR-3941 hsa-miR-34c-5p hsa-miR-372-3p hsa-miR-6778-5p hsa-miR-520g-3p hsa-miR-140-3p hsa-miR-7976 hsa-miR-190a-3p hsa-miR-147a hsa-miR-411-5p hsa-miR-6720-5p hsa-miR-10a-5p hsa-miR-543 hsa-miR-98-5p hsa-miR-4797-5p hsa-miR-6838-5p hsa-miR-6756-5p hsa-miR-1248
hsa-miR-455-3p hsa-miR-6132 hsa-miR-548ap-3p hsa-miR-6822-5p hsa-miR-27b-3p hsa-miR-27a-5p hsa-miR-548y hsa-miR-1185-5p hsa-miR-631 hsa-miR-8073 hsa-miR-939-5p hsa-miR-4668-5p hsa-miR-4673 hsa-miR-3609 hsa-miR-4425 hsa-miR-1304-5p hsa-miR-30a-5p hsa-miR-4651 hsa-miR-4659b-3p hsa-miR-876-3p hsa-miR-4659a-3p hsa-miR-222-5p hsa-miR-548l hsa-miR-4496 hsa-miR-4330
hsa-miR-4723-5p hsa-miR-3942-3p hsa-miR-6819-3p hsa-miR-4664-5p hsa-miR-6753-3p hsa-miR-449b-3p hsa-miR-6068 hsa-miR-7159-5p hsa-miR-30c-1-3p hsa-miR-31-3p hsa-miR-548s hsa-miR-3661 hsa-miR-24-3p hsa-miR-3166 hsa-miR-516a-3p hsa-miR-376a-5p hsa-miR-324-3p hsa-miR-4722-5p hsa-miR-186-5p hsa-miR-4430 hsa-let-7i-5p hsa-miR-744-5p hsa-miR-301b-5p hsa-miR-607 hsa-miR-376c-3p
hsa-miR-499b-3p hsa-miR-132-3p hsa-miR-92a-3p hsa-miR-624-3p hsa-let-7a-5p hsa-let-7e-5p hsa-miR-4304 hsa-miR-6831-5p hsa-miR-4451 hsa-miR-516b-3p hsa-miR-218-2-3p hsa-miR-16-1-3p hsa-miR-548aa hsa-miR-505-5p hsa-miR-6845-3p hsa-miR-103a-3p hsa-miR-651-3p hsa-miR-4795-3p hsa-miR-548aq-3p hsa-miR-25-3p hsa-miR-6847-5p hsa-miR-6817-3p hsa-miR-548ay-3p hsa-miR-548e-5p hsa-miR-181d-5p
hsa-miR-410-3p hsa-miR-548w hsa-miR-6819-5p hsa-miR-548a-5p hsa-miR-6881-5p hsa-miR-3155a hsa-miR-877-5p hsa-miR-6878-5p hsa-miR-141-3p hsa-miR-3155b hsa-miR-4512 hsa-miR-6499-3p hsa-miR-424-5p hsa-miR-4262 hsa-miR-6829-5p hsa-miR-769-3p hsa-miR-3191-5p hsa-miR-7-5p hsa-miR-8067 hsa-miR-3617-5p hsa-miR-181c-5p hsa-miR-4720-5p hsa-miR-4524b-3p hsa-miR-183-5p hsa-miR-181a-5p
hsa-miR-4685-3p hsa-miR-4424 hsa-miR-1343-3p hsa-miR-503-5p hsa-miR-3158-5p hsa-miR-6793-3p hsa-miR-4284 hsa-miR-4537 hsa-miR-570-3p hsa-miR-6847-3p hsa-miR-6858-5p hsa-miR-320b hsa-miR-653-5p hsa-miR-4726-5p hsa-miR-3191-3p hsa-miR-548k hsa-miR-7152-5p hsa-miR-204-5p hsa-miR-450b-3p hsa-miR-3074-5p hsa-miR-877-3p hsa-miR-4287 hsa-miR-520e-3p hsa-miR-369-3p hsa-miR-548c-5p
hsa-miR-30a-3p hsa-miR-4440 hsa-let-7f-5p hsa-miR-519d-3p hsa-miR-3973 hsa-miR-3200-3p hsa-miR-6832-3p hsa-miR-34a-5p hsa-miR-26a-5p hsa-miR-4781-3p hsa-miR-6753-5p hsa-miR-130a-3p hsa-miR-873-5p hsa-miR-5585-5p hsa-miR-19a-3p hsa-miR-7107-3p hsa-miR-7978 hsa-miR-3921 hsa-miR-362-3p hsa-miR-26b-5p hsa-miR-6875-3p hsa-miR-612 hsa-miR-4500 hsa-miR-548am-3p hsa-miR-4272
hsa-miR-7851-3p hsa-miR-760 hsa-miR-548at-3p hsa-miR-646 hsa-miR-7977 hsa-miR-30c-2-3p hsa-miR-548x-3p hsa-miR-7156-3p hsa-miR-5047 hsa-miR-99a-5p hsa-miR-106b-5p hsa-miR-130b-3p hsa-miR-6799-5p hsa-miR-520c-3p hsa-miR-4446-3p hsa-miR-4753-5p hsa-miR-7158-5p hsa-miR-5000-5p hsa-miR-497-5p hsa-miR-6895-3p hsa-miR-4796-3p hsa-miR-6853-5p hsa-miR-1307-3p hsa-miR-548h-3p hsa-miR-6834-5p
hsa-miR-574-5p hsa-miR-4779 hsa-miR-548v hsa-miR-199b-5p hsa-miR-548bb-5p hsa-miR-4799-3p hsa-miR-653-3p hsa-let-7d-5p hsa-miR-939-3p hsa-miR-4999-3p hsa-miR-3148 hsa-miR-488-5p hsa-miR-548ak hsa-miR-3163 hsa-miR-6513-5p hsa-miR-3616-5p hsa-miR-660-3p hsa-miR-373-3p hsa-miR-6777-3p hsa-miR-519a-3p hsa-miR-3678-3p hsa-miR-203b-5p hsa-miR-7-1-3p hsa-miR-6721-5p hsa-miR-4325
hsa-miR-155-5p hsa-miR-216b-3p hsa-miR-766-3p hsa-miR-4797-3p hsa-miR-8054 hsa-miR-5011-5p hsa-miR-218-5p hsa-miR-4735-5p hsa-miR-5010-3p hsa-miR-625-5p hsa-miR-619-5p hsa-miR-4662a-3p hsa-miR-9-3p hsa-miR-92b-3p hsa-miR-196b-5p hsa-miR-617 hsa-miR-211-5p hsa-miR-6514-3p hsa-miR-4672 hsa-miR-223-5p hsa-miR-7109-3p hsa-miR-3920 hsa-miR-4471 hsa-miR-6880-5p hsa-miR-30b-5p
hsa-miR-3124-3p hsa-miR-126-5p hsa-miR-664a-5p hsa-miR-8088 hsa-miR-4647 hsa-miR-1273h-5p hsa-miR-4661-5p hsa-miR-100-5p hsa-miR-16-5p hsa-miR-153-5p hsa-miR-1297 hsa-miR-20a-3p hsa-miR-331-3p hsa-miR-5692a hsa-miR-455-5p hsa-miR-99a-3p hsa-miR-548ap-5p hsa-miR-4789-3p hsa-miR-7110-3p hsa-miR-548q hsa-miR-606 hsa-miR-548d-5p hsa-miR-6508-3p hsa-miR-4307 hsa-miR-433-5p
hsa-miR-5787 hsa-miR-6849-3p hsa-miR-26a-1-3p hsa-miR-449c-3p hsa-miR-1290 hsa-miR-6811-3p hsa-miR-6856-3p hsa-miR-1468-3p hsa-miR-6077 hsa-miR-548o-5p hsa-miR-2392 hsa-miR-6789-5p hsa-miR-485-5p hsa-miR-1301-5p hsa-miR-30e-3p hsa-miR-4460 hsa-miR-26a-2-3p hsa-miR-6734-5p hsa-miR-4446-5p hsa-miR-4755-3p hsa-miR-6513-3p hsa-miR-125b-5p hsa-miR-6780a-5p hsa-miR-3679-5p hsa-miR-6081
hsa-miR-367-3p hsa-miR-379-5p hsa-miR-1285-3p hsa-miR-337-3p hsa-miR-29a-5p hsa-miR-888-3p hsa-miR-3190-5p hsa-miR-33a-5p hsa-miR-1257 hsa-miR-4426 hsa-miR-302d-3p hsa-miR-146a-3p hsa-miR-5692c hsa-miR-3606-3p hsa-miR-30d-3p hsa-miR-6796-3p hsa-miR-8485 hsa-miR-20b-5p hsa-miR-6782-5p hsa-miR-4699-5p hsa-miR-383-3p hsa-miR-628-3p hsa-miR-548a-3p hsa-miR-6836-5p hsa-miR-6890-5p
hsa-miR-6750-5p hsa-miR-4716-3p hsa-miR-4264 hsa-miR-4775 hsa-miR-2467-5p hsa-miR-202-3p hsa-miR-5194 hsa-miR-561-3p hsa-miR-4795-5p hsa-miR-6504-3p hsa-miR-7703 hsa-miR-3671 hsa-miR-548az-3p hsa-miR-548ad-5p hsa-miR-302b-3p hsa-miR-4640-5p hsa-miR-6870-5p hsa-miR-5571-5p hsa-miR-3605-5p hsa-miR-4652-5p hsa-miR-6830-5p hsa-miR-15a-5p hsa-miR-421 hsa-miR-1343-5p hsa-miR-3529-5p
hsa-miR-6830-3p hsa-miR-4802-3p hsa-miR-6516-3p hsa-miR-512-3p hsa-miR-603 hsa-miR-651-5p hsa-miR-548j-5p hsa-miR-193b-3p hsa-miR-1256 hsa-miR-4653-5p hsa-miR-3147 hsa-miR-8062 hsa-miR-323a-5p hsa-miR-3144-5p hsa-miR-6860 hsa-miR-548t-3p hsa-miR-548h-5p hsa-miR-6745 hsa-miR-4687-5p hsa-miR-8059 hsa-miR-619-3p hsa-miR-6718-5p hsa-miR-92b-5p hsa-miR-107 hsa-miR-145-5p
hsa-miR-505-3p hsa-miR-6812-5p hsa-miR-423-3p hsa-miR-615-3p hsa-miR-21-5p hsa-miR-652-3p hsa-miR-548ay-5p hsa-miR-4465 hsa-miR-380-3p hsa-miR-30e-5p hsa-miR-124-3p hsa-miR-195-5p hsa-miR-1226-5p hsa-miR-301a-5p hsa-miR-4279 hsa-miR-6882-3p hsa-miR-661 hsa-miR-3184-5p hsa-miR-4774-3p hsa-miR-6883-5p hsa-miR-641 hsa-miR-6824-5p hsa-miR-1305 hsa-miR-6783-5p hsa-miR-496
hsa-miR-32-5p hsa-miR-1295a hsa-miR-125a-5p hsa-miR-1233-5p hsa-miR-342-3p hsa-miR-509-5p hsa-miR-129-5p hsa-miR-146a-5p hsa-miR-10b-5p hsa-miR-578 hsa-miR-3907 hsa-miR-8066 hsa-miR-6785-5p hsa-miR-6766-5p hsa-miR-106a-3p hsa-miR-548aq-5p hsa-miR-6738-5p hsa-miR-191-3p hsa-miR-129-2-3p hsa-miR-548ar-3p hsa-miR-526b-3p hsa-miR-1284 hsa-let-7c-3p hsa-miR-149-5p hsa-miR-335-3p
hsa-miR-4762-3p hsa-miR-4794 hsa-miR-520d-3p hsa-miR-22-3p hsa-miR-1252-5p hsa-miR-548n hsa-miR-20a-5p hsa-miR-6747-5p hsa-miR-3927-3p hsa-miR-520h hsa-miR-30b-3p hsa-miR-6731-5p hsa-miR-4771 hsa-miR-203a-3p hsa-miR-513c-3p hsa-let-7g-3p hsa-miR-491-5p hsa-miR-6515-5p hsa-miR-484 hsa-miR-548z hsa-miR-24-1-5p hsa-miR-520a-3p hsa-miR-6728-5p hsa-miR-6783-3p hsa-miR-548aj-3p
hsa-miR-874-5p hsa-miR-3689a-3p hsa-miR-548au-5p hsa-miR-3689b-3p hsa-miR-302a-3p hsa-miR-548at-5p hsa-miR-4456 hsa-miR-302e hsa-miR-6778-3p hsa-miR-30d-5p hsa-miR-573 hsa-miR-4490 hsa-miR-4705 hsa-miR-181b-5p hsa-miR-6512-3p hsa-miR-941 hsa-miR-6807-5p hsa-miR-122b-5p hsa-miR-4763-3p hsa-miR-4438 hsa-miR-1226-3p hsa-miR-433-3p hsa-miR-24-2-5p hsa-miR-548ah-5p hsa-miR-3192-3p
hsa-miR-363-3p hsa-miR-3667-3p hsa-miR-6797-5p hsa-miR-6867-5p hsa-miR-511-5p hsa-miR-95-5p hsa-miR-197-3p hsa-miR-4645-5p hsa-miR-6768-5p hsa-miR-559 hsa-miR-6734-3p hsa-miR-548c-3p hsa-miR-1301-3p hsa-miR-759 hsa-miR-4704-5p hsa-miR-128-3p hsa-miR-1249-5p hsa-miR-6794-5p hsa-miR-6506-5p hsa-miR-199a-5p hsa-miR-3689d hsa-miR-7112-5p hsa-miR-5006-5p hsa-miR-548m hsa-miR-548j-3p
hsa-miR-6779-5p hsa-miR-1227-3p hsa-miR-513a-3p hsa-miR-7106-5p hsa-miR-5089-5p hsa-miR-324-5p hsa-miR-429 hsa-miR-5692b hsa-miR-2054 hsa-miR-548ah-3p hsa-miR-375-3p hsa-miR-1224-5p hsa-miR-590-3p hsa-miR-4278 hsa-miR-8085 hsa-miR-1252-3p hsa-miR-30c-5p hsa-miR-5680 hsa-miR-106a-5p hsa-miR-6089 hsa-miR-7151-3p hsa-miR-548ae-3p hsa-miR-519b-3p hsa-miR-545-3p hsa-miR-4505
hsa-miR-4728-5p hsa-miR-1237-3p hsa-miR-509-3-5p hsa-miR-27a-3p hsa-miR-139-5p hsa-miR-93-5p hsa-miR-1286 hsa-miR-6776-3p hsa-miR-548ac hsa-miR-942-3p hsa-miR-4680-3p hsa-miR-548ae-5p hsa-miR-3922-5p hsa-miR-1200 hsa-miR-4495 hsa-miR-3689c hsa-miR-4418 hsa-miR-129-1-3p hsa-miR-629-3p hsa-miR-1184 hsa-miR-4427 hsa-miR-6740-3p hsa-miR-520b-3p hsa-miR-3915 hsa-miR-329-3p
hsa-miR-5197-3p hsa-miR-423-5p hsa-miR-493-3p hsa-miR-214-3p hsa-miR-2467-3p hsa-miR-3684 hsa-miR-4731-5p hsa-miR-5583-5p hsa-miR-149-3p hsa-miR-6779-3p hsa-miR-6727-3p hsa-miR-99b-3p hsa-miR-19b-3p hsa-miR-551b-5p hsa-miR-202-5p hsa-miR-6810-5p hsa-miR-3129-3p hsa-miR-215-5p hsa-miR-17-3p hsa-miR-526b-5p hsa-miR-18a-3p hsa-miR-548p hsa-miR-6871-5p hsa-miR-3929 hsa-miR-3156-5p
hsa-miR-3152-5p hsa-miR-548ar-5p hsa-miR-4753-3p hsa-miR-4257 hsa-miR-296-3p hsa-miR-148a-3p hsa-miR-4476 hsa-miR-363-5p hsa-miR-18a-5p hsa-miR-4282 hsa-miR-548am-5p hsa-miR-6851-5p hsa-miR-655-5p hsa-miR-4722-3p hsa-miR-4724-5p hsa-miR-561-5p hsa-miR-5589-5p hsa-miR-5588-5p hsa-miR-342-5p hsa-miR-1277-5p hsa-miR-5187-3p hsa-miR-320a-3p hsa-miR-6894-5p hsa-miR-5580-5p hsa-miR-3924
hsa-miR-339-5p hsa-miR-376a-2-5p hsa-miR-6842-3p hsa-miR-548ab hsa-miR-1976 hsa-miR-6818-5p hsa-miR-186-3p hsa-miR-548bb-3p hsa-miR-6823-5p hsa-miR-4299 hsa-miR-140-5p hsa-miR-330-3p hsa-miR-518f-3p hsa-miR-92a-2-5p hsa-miR-483-3p hsa-miR-4789-5p hsa-miR-374b-5p hsa-miR-3611 hsa-miR-548e-3p hsa-miR-642a-5p hsa-miR-7111-5p hsa-miR-4324 hsa-miR-6757-5p hsa-miR-1-3p hsa-miR-7-2-3p
hsa-miR-335-5p hsa-miR-648 hsa-miR-210-5p hsa-miR-7847-3p hsa-miR-150-5p hsa-miR-548as-5p hsa-miR-6873-3p hsa-miR-6502-5p hsa-miR-9-5p hsa-miR-138-1-3p hsa-miR-548b-5p hsa-miR-432-5p hsa-miR-544b hsa-miR-1207-5p hsa-miR-6508-5p hsa-miR-4478 hsa-miR-142-3p hsa-miR-6877-3p hsa-miR-200b-3p hsa-miR-6884-5p hsa-miR-4662b hsa-miR-1914-3p hsa-miR-6165 hsa-miR-6505-3p hsa-miR-4765
hsa-miR-610 hsa-miR-17-5p hsa-let-7g-5p hsa-miR-3115 hsa-miR-548f-3p hsa-miR-3926 hsa-miR-608 hsa-miR-1304-3p hsa-miR-5586-3p hsa-miR-4689 hsa-miR-33a-3p hsa-miR-325 hsa-miR-4458 hsa-let-7c-5p hsa-let-7b-5p hsa-miR-6747-3p hsa-miR-596 hsa-miR-7162-5p hsa-miR-889-5p hsa-miR-1247-3p hsa-miR-374a-5p hsa-miR-1250-3p hsa-miR-6737-5p hsa-miR-519c-3p hsa-miR-1324
hsa-miR-4252 hsa-miR-548i hsa-miR-15b-5p hsa-miR-6876-5p hsa-miR-6868-3p hsa-miR-3187-5p hsa-miR-6788-5p hsa-miR-5189-5p hsa-miR-4524a-5p hsa-miR-3652 hsa-miR-214-5p hsa-miR-130b-5p hsa-miR-5582-3p hsa-miR-6822-3p hsa-miR-548av-5p hsa-miR-302c-3p hsa-miR-5698 hsa-miR-548d-3p hsa-miR-409-3p hsa-miR-200c-3p
